Gene list: ORAI1
Species: Homo sapiens
Database: Harmonizome dataset Pathway Commons Protein-Protein Interactions
Description: ORAI calcium release-activated calcium modulator 1. The protein encoded by this gene is a membrane calcium channel subunit that is activated by the calcium sensor STIM1 when calcium stores are depleted. This type of channel is the primary way for calcium influx into T-cells. Defects in this gene are a cause of immune dysfunction with T-cell inactivation due to calcium entry defect type 1 (IDTICED1). [provided by RefSeq, Sep 2011] (NCBI Entrez Gene Database, 84876)
Link: http://www.ncbi.nlm.nih.gov/gene/84876
Set type: interacting protein
Association: protein-protein associations from low-throughput or high-throughput protein-protein interaction data
Measurement: association by data aggregation

Genes (115):
- ACTA2 (actin alpha 2, smooth muscle)
- ACTG2 (actin gamma 2, smooth muscle)
- ACTN2 (actinin alpha 2)
- ACTN3 (actinin alpha 3)
- AKAP9 (A-kinase anchoring protein 9)
- ATP2C2 (ATPase secretory pathway Ca2+ transporting 2)
- CALD1 (caldesmon 1)
- CALM1 (calmodulin 1)
- CAMK2A (calcium/calmodulin dependent protein kinase II alpha)
- CAMK2B (calcium/calmodulin dependent protein kinase II beta)
- CAMK2D (calcium/calmodulin dependent protein kinase II delta)
- CAMK2G (calcium/calmodulin dependent protein kinase II gamma)
- CNGA1 (cyclic nucleotide gated channel subunit alpha 1)
- CNGB1 (cyclic nucleotide gated channel subunit beta 1)
- CPLX1 (complexin 1)
- CSNK1A1 (casein kinase 1 alpha 1)
- DES (desmin)
- DLG4 (discs large MAGUK scaffold protein 4)
- DMD (dystrophin)
- FKBP1A (FKBP prolyl isomerase 1A)
- GRIN1 (glutamate ionotropic receptor NMDA type subunit 1)
- GRIN2A (glutamate ionotropic receptor NMDA type subunit 2A)
- GRIN2B (glutamate ionotropic receptor NMDA type subunit 2B)
- GRIN2C (glutamate ionotropic receptor NMDA type subunit 2C)
- GRIN2D (glutamate ionotropic receptor NMDA type subunit 2D)
- ITGA1 (integrin subunit alpha 1)
- ITGB5 (integrin subunit beta 5)
- LMOD1 (leiomodin 1)
- MAPK1 (mitogen-activated protein kinase 1)
- MAPK3 (mitogen-activated protein kinase 3)
- MYBPC1 (myosin binding protein C1)
- MYBPC2 (myosin binding protein C2)
- MYBPC3 (myosin binding protein C3)
- MYH11 (myosin heavy chain 11)
- MYH3 (myosin heavy chain 3)
- MYH6 (myosin heavy chain 6)
- MYH8 (myosin heavy chain 8)
- MYL1 (myosin light chain 1)
- MYL12B (myosin light chain 12B)
- MYL2 (myosin light chain 2)
- MYL3 (myosin light chain 3)
- MYL4 (myosin light chain 4)
- MYL6 (myosin light chain 6)
- MYL6B (myosin light chain 6B)
- MYL9 (myosin light chain 9)
- NEB (nebulin)
- NEFL (neurofilament light chain)
- NFATC1 (nuclear factor of activated T cells 1)
- NFATC2 (nuclear factor of activated T cells 2)
- NFATC3 (nuclear factor of activated T cells 3)
- NOS3 (nitric oxide synthase 3)
- ORAI3 (ORAI calcium release-activated calcium modulator 3)
- PLA2G4A (phospholipase A2 group IVA)
- PPFIA1 (PPFI scaffold protein A1)
- PPFIA2 (PPFI scaffold protein A2)
- PPFIA3 (PPFI scaffold protein A3)
- PPFIA4 (PPFI scaffold protein A4)
- PPP3CA (protein phosphatase 3 catalytic subunit alpha)
- PPP3CB (protein phosphatase 3 catalytic subunit beta)
- PPP3R1 (protein phosphatase 3 regulatory subunit B, alpha)
- PRKCA (protein kinase C alpha)
- PRKCB (protein kinase C beta)
- PRKCD (protein kinase C delta)
- PRKCG (protein kinase C gamma)
- PRKCZ (protein kinase C zeta)
- PTK2 (protein tyrosine kinase 2)
- PTK2B (protein tyrosine kinase 2 beta)
- PXN (paxillin)
- PYGB (glycogen phosphorylase B)
- PYGL (glycogen phosphorylase L)
- PYGM (glycogen phosphorylase, muscle associated)
- RAB3A (RAB3A, member RAS oncogene family)
- RASGRF1 (Ras protein specific guanine nucleotide releasing factor 1)
- RASGRF2 (Ras protein specific guanine nucleotide releasing factor 2)
- RASGRP1 (RAS guanyl releasing protein 1)
- RASGRP2 (RAS guanyl releasing protein 2)
- RASGRP4 (RAS guanyl releasing protein 4)
- RHO (rhodopsin)
- RIMS1 (regulating synaptic membrane exocytosis 1)
- SLC17A7 (solute carrier family 17 member 7)
- SNAP25 (synaptosome associated protein 25)
- SORBS1 (sorbin and SH3 domain containing 1)
- SORBS3 (sorbin and SH3 domain containing 3)
- SPHK1 (sphingosine kinase 1)
- STIM1 (stromal interaction molecule 1)
- STX1A (syntaxin 1A)
- STXBP1 (syntaxin binding protein 1)
- SYT1 (synaptotagmin 1)
- SYT5 (synaptotagmin 5)
- TCAP (titin-cap)
- TLN1 (talin 1)
- TMOD1 (tropomodulin 1)
- TNNC1 (troponin C1, slow skeletal and cardiac type)
- TNNC2 (troponin C2, fast skeletal type)
- TNNI1 (troponin I1, slow skeletal type)
- TNNI2 (troponin I2, fast skeletal type)
- TNNI3 (troponin I3, cardiac type)
- TNNT1 (troponin T1, slow skeletal type)
- TNNT2 (troponin T2, cardiac type)
- TNNT3 (troponin T3, fast skeletal type)
- TPM1 (tropomyosin 1)
- TPM2 (tropomyosin 2)
- TPM3 (tropomyosin 3)
- TPM4 (tropomyosin 4)
- TRPC1 (transient receptor potential cation channel subfamily C member 1)
- TRPC3 (transient receptor potential cation channel subfamily C member 3)
- TRPC6 (transient receptor potential cation channel subfamily C member 6)
- TSPOAP1 (TSPO associated protein 1)
- TTN (titin)
- UBC (ubiquitin C)
- UBQLN1 (ubiquilin 1)
- UNC13B (unc-13 homolog B)
- VAMP2 (vesicle associated membrane protein 2)
- VCL (vinculin)
- VIM (vimentin)
